# PMC9950457-mmc3.xlsx-GRHL2 Overexpression UP-gene

Organism: Homo sapiens
Source: Enrichr library Rummagene signatures
Set type: gene sets mined from supplementary tables of open-access papers
Resource: https://rummagene.com/

Labelled up (480):
PWWP2B, ERBB4, EFNA1, NR2F2, SELENOP, SCUBE3, LPAR1, ZFHX3, PLEKHG1, CROT, LRRTM1, KCNJ13, IGF2, ZNF503, TNC, FSTL1, P2RX2, ZBTB16, ARHGAP10, RIN2, JUND, HLA-DRB4, NPY2R, FAM110A, PRRT4,
EVPL, STAP2, HAPLN1, POU2F3, GFRA2, SGPP2, TFAP2C, CYP39A1, UPK3B, STON2, LRRC3, DLX4, PRSS22, CD47, SLC6A11, SCN7A, DIO3, RIMBP2, FRMPD3, CDH6, ENC1, C1QTNF1, DYNLT2, HPSE2, CLEC7A,
CLDN4, ERP27, ASXL1, BAHCC1, CACNA1I, PAX3, SLITRK6, GATA2, PTGER3, PPARG, HES7, ELF5, PROB1, TIMP2, COXFA4L2, CARD14, S100A16, GATA3, PNPLA7, TRIM29, CDKN2D, SYT7, MORC4, AMZ1, EPSTI1,
DUSP8, MOK, GPR87, PRKCH, MECOM, MUC15, MEIS1, KLF5, CPEB2, NXPH3, NRG1, CSAD, PYGO1, CHL1, SCIN, FOXF1, TMPRSS4, PLA2G4F, ZIC2, DLK1, LPAR5, IRS4, PRR15L, MFSD6, RSPO3,
ADAT3, SLC6A4, TMEM235, FEZF1, AMER2, GNRHR, ZNF750, JCAD, C1QTNF6, PROS1, LHX2, KCNK12, LGALS3, CGB2, CDH7, FAM89A, SPACDR, SLC16A12, PCDH17, ABCA4, ABCC4, CADM1, ABCA5, REM2, CDH23,
NOG, MAP1A, DYNC1I1, CCDC152, SDK2, P2RY6, VSX2, HYAL4, TCAF2, KRT19, ERN1, BNIPL, ZP1, ASTL, TMEM40, KRT80, SOSTDC1, CBX8, SPTLC3, PAX7, SLC36A2, PITX2, PKP3, PRICKLE4, IER5L,
MAFB, GRIK3, RAI1, OTOGL, CHRNA3, RHBDF1, FLRT2, SPAM1, SLC39A8, TFAP2B, NXPH4, GSN, ASCL2, MTSS2, FOXG1, FBN2, PLCXD3, COL4A6, TMEM154, COL27A1, ZFHX4, TMC6, RELN, TGM1, VGLL2,
FAM110B, CDH24, TMEM54, PSD4, DNAAF11, UPK2, MEIS2, ARAP2, MUC6, FGF8, VPS37D, ALDH1A2, EYA2, POLR2M, KLHL35, GCOM1, TMPRSS13, RSPO1, KCNH1, ABCG2, PLA2G4A, ANKRD35, CDH11, ABCC6, GAD1,
MMRN2, KLK11, HAS2, ARSI, MYO5B, IGSF1, CNGB1, RASGEF1C, KLK12, BOC, LRRC10B, FBLN7, PVRIG, IQCE, CGB8, CCR1, TFPI, GASK1A, PLXNA2, TLCD2, TJP3, SEMA3E, CGN, EPHB3, CNTN3,
ANO2, RGCC, RORB, IKZF2, KIF19, IGFN1, MYZAP, CYP7B1, CES1, OVOL2, PCBP4, PLEKHN1, SLC40A1, TRPV3, DLX3, TLL1, TACSTD2, SST, SERTAD2, MPIG6B, TPBG, SMTNL2, LYST, CALB2, TIPARP,
PPP2R5B, RBBP8NL, ADPRH, MAB21L2, AHNAK, IL17RE, FOXC1, TRPM8, ADAMTS9, NCCRP1, CGB7, CCDC92, CD247, CEBPA, SQOR, SLC29A4, MICALL2, MAL, CNTN1, CYP1A1, OTX1, LYPD2, RGS7BP, FGF17, SACK1B,
VPS37B, CRISP3, CEMIP2, ATP10D, DUSP10, ZNF467, SGCG, LMX1A, S100A14, WLS, BMP2, NRN1L, BCL11B, PAMR1, RAI2, HIP1R, LURAP1, ALDH3B2, PHLDB3, PERM1, SLC4A10, FZD1, RANBP3L, DIPK1C, MRC1,
TSPO, COCH, CGB1, ARHGEF19, TMCO4, SLITRK4, LRRN2, CGB3, TTLL7, AFAP1L2, TANC2, RTN4RL1, CDC42BPG, MEGF9, ACP3, LHB, APOLD1, LTBR, VGLL1, APOL6, KATNAL2, DLX6, ADAM28, SP6, CFAP43,
PLEKHH3, PDZRN4, EFNB1, ITIH5, TGFB3, CHRNB4, ZDHHC18, BMP5, FRAT1, HMCN2, LRP10, KIF12, PRTG, CNTN4, TCAF2C, MRC2, CES1P1, DMRT3, GPR137C, ATP2C2, MICALL1, SLC14A2, CPXM2, NR4A3, EPHA7,
CFAP91, MAPK15, IQANK1, ADAMTS6, GABRB2, FYB2, TDRD6, HES2, VSX1, MPZL3, ATP8B1, TIFA, CCKBR, NECTIN4, DAAM1, WNT6, WNT4, TBX1, ALPK1, NOXA1, SLC16A14, PTGS2, GRHL3, EPN3, ATP13A4,
MAPRE3, OXGR1, CYB561, CAMK2A, PFKFB4, PALM2AKAP2, HOXC13, S1PR3, TRIM38, HLA-DRB1, FZD8, CGB5, GREM1, MYO3B, WNT5A, TBC1D9, EYA1, ZNF704, FBRS, SLC30A4, MBNL2, GCNT4, MROH8, CHRNG, EFHD1,
ANKRD22, SYNGR1, TRIM17, EPAS1, TNFRSF19, PLIN5, SLC39A2, TLR5, SEZ6L, MPZL2, SFN, PRSS23, STYK1, RTL1, THRB, CYP26C1, MSX2, FBLN5, TMEM79, GPR85, WNT7B, ST8SIA4, AHDC1, SPINK2, SLC9A3,
PCDH9, LMO3, RASGEF1B, GUCY1A1, FREM2, IL17RD, MATCAP2, ERBB3, DKK1, LIX1, KLHL31, PAX6, DLX5, GREB1L, TRIL, CFAP44, NBL1, LMNTD2, EMX2, SSBP4, ARHGEF38, CGA, HLA-DRB3, SMAD9, DOCK9,
GRHL1, GUCY1B1, EFCC1, HHAT, MICOS10-NBL1, TP63, SAMD14, GRHL2, RAX, TOM1L2, SEMA6D, TFAP2A, VWA2, SETD1B, SIX3, SORCS2, SPNS2, ST8SIA6, BARX1, SP8, TBX3, NEUROG2, FAM167A, HS6ST3, GPRASP1,
GDPD3, HLA-DRB5, SCUBE1, DACH1, SP7

Study: PMC9950457
